IMPACT (Homo sapiens): relations recorded in curated interaction databases

IMPACT interacts with BTBD8 (IntAct/BioGRID) [PMID 26496610]; C10orf88 (BioGRID) [PMID 33961781]; CA10 (IntAct/BioGRID) [PMID 26186194, 28514442, 33961781]; CBX4 (IntAct/BioGRID) [PMID 26496610]; CDC73 (IntAct/BioGRID) [PMID 26496610]; CRHBP (IntAct/BioGRID) [PMID 28514442, 33961781]; CRKL (IntAct/BioGRID) [PMID 26496610]; EPB41L5 (BioGRID) [PMID 33961781]; ETS2 (IntAct/BioGRID) [PMID 26496610]; FAM133A (BioGRID) [PMID 33961781]; FANCI (IntAct/BioGRID) [PMID 26496610]; FAS (BioGRID) [PMID 34917906]; HAP1 (BioGRID) [PMID 33961781]; HRG (BioGRID) [PMID 33961781]; KIF20B (IntAct/BioGRID) [PMID 26496610]; KIF7 (IntAct/BioGRID) [PMID 26496610]; LLGL2 (IntAct/BioGRID) [PMID 26496610]; LRRC3B (BioGRID) [PMID 33961781]; MAP3K1 (BioGRID) [PMID 25260751]; PAFAH1B2 (IntAct) [PMID 26496610]; PPP1R12B (BioGRID) [PMID 33961781]; PPP1R21 (BioGRID) [PMID 33961781]; PSMB1 (IntAct/BioGRID) [PMID 32296183]; QSOX2 (IntAct/BioGRID) [PMID 26496610]; RAB5C (IntAct/BioGRID) [PMID 26496610].
IMPACT interacts with REEP5 (IntAct/BioGRID) [PMID 26496610]; RRP8 (BioGRID) [PMID 33961781]; SERPINF1 (IntAct/BioGRID) [PMID 32296183]; SGO1 (IntAct/BioGRID) [PMID 26496610]; SMURF1 (BioGRID) [PMID 20804422]; SURF6 (BioGRID) [PMID 33961781]; TGFA (BioGRID) [PMID 33961781]; TMEM69 (BioGRID) [PMID 33961781]; UBA1 (IntAct) [PMID 25260751]; UBE2N (IntAct) [PMID 25260751]; UBE2V1 (IntAct) [PMID 25260751].